GO term: double-stranded RNA adenosine deaminase activity
Species: Macaca mulatta
Database: Gene Ontology annotations
Description: Catalysis of the reaction: adenosine + H2O = inosine + NH4+, in a double-stranded RNA molecule.
Identifier: GO:0003726
Parent terms: is a deaminase activity
Aspect: molecular function
Evidence codes: IBA biological aspect of ancestor; IEA electronic annotation

Genes annotated directly (6):
- ADAD1 (adenosine deaminase domain containing 1): enables, IBA
- ADAD2 (adenosine deaminase domain containing 2): enables, IBA
- ADAR (adenosine deaminase RNA specific): enables, IEA; IBA
- ADARB1 (adenosine deaminase RNA specific B1): enables, IEA; IBA
- ADARB2 (adenosine deaminase RNA specific B2 (inactive)): enables, IBA
- ZBP1 (Z-DNA binding protein 1): enables, IEA
